Organism: Homo sapiens
Source: Harmonizome dataset InterPro Predicted Protein Domain Annotations
Set type: protein domain
Association: protein-protein domain associations by sequence similarity to domain signatures
Measurement: association by computational motif search

Genes (23):
HNRNPUL1 MRTFA PIAS3 HNRNPU PIAS4 SLTM ACIN1 MYOCD MRTFB MAMSTR SAFB DPPA2 HNRNPUL2 SARNP SAFB2 PIAS2 RAD18 ERI1 DEK PIAS1 SF3B2 CCAR1 XRCC6

Set: SAP domain
Link: https://www.ebi.ac.uk/interpro/entry/IPR003034
